# gnas

Organism: Homo sapiens
Source: Harmonizome dataset GeneRIF Biological Term Annotations
Set type: biological term
Association: gene-biological term associations from literature-supported statements describing functions of genes
Measurement: association by literature curation

GNAS complex locus. This locus has a highly complex imprinted expression pattern. It gives rise to maternally, paternally, and biallelically expressed transcripts that are derived from four alternative promoters and 5' exons. Some transcripts contain a differentially methylated region (DMR) at their 5' exons, and this DMR is commonly found in imprinted genes and correlates with transcript expression. An antisense transcript is produced from an overlapping locus on the opposite strand. One of the transcripts produced from this locus, and the antisense transcript, are paternally expressed noncoding RNAs, and may regulate imprinting in this region. In addition, one of the transcripts contains a second overlapping ORF, which encodes a structurally unrelated protein - Alex. Alternative splicing of downstream exons is also observed, which results in different forms of the stimulatory G-protein alpha subunit, a key element of the classical signal transduction pathway linking receptor-ligand interactions with the activation of adenylyl cyclase and a variety of cellular reponses. Multiple transcript variants encoding different isoforms have been found for this gene. Mutations in this gene result in pseudohypoparathyroidism type 1a, pseudohypoparathyroidism type 1b, Albright hereditary osteodystrophy, pseudopseudohypoparathyroidism, McCune-Albright syndrome, progressive osseus heteroplasia, polyostotic fibrous dysplasia of bone, and some pituitary tumors. [provided by RefSeq, Aug 2012] (NCBI Entrez Gene Database, 2778)

Genes (14):
KRAS, GNAS, CFTR, HTR2A, PRKAR1A, ADRB2, STX16, TSHR, HSD3B1, BRAF, GNAS-AS1, H3C3, EGFL6, ADRB1
